# MBD3 (methyl-CpG binding domain protein 3)

Organism: Homo sapiens
Source: ChEA3 tissue library, cervix
Content: genes co-expressed with the factor in samples of this tissue

Co-expressed genes (300):
MIB2, FBXW5, DVL1, SCRIB, AGRN, NCLN, NDOR1, ZNF598, CLCN7, BRAT1, SPPL2B, DPP7, RAI1, LIME1, CLUH, ANAPC2, TRIM28, INTS1, TBL3, THEM6, UBALD1, RABL6, KIF26A, TMEM259, SACK1H,
CAPN15, ACAP3, POLD1, UBXN6, RAVER1, PKN3, AP5Z1, ZC3H3, NPDC1, CSNK1G2, TELO2, DUS3L, PRR22, PPP1R12C, PCNX3, DHX37, MAP3K10, NCDN, TSPAN4, DHX30, HCFC1, LMF2, REXO1, AMH, POLRMT,
SLC2A4RG, ARHGAP45, ABCD1, UNKL, HSF1, TYK2, DAZAP1, DCAF15, BOP1, RP4-583P15.15, SHARPIN, PITPNM1, LRFN4, ULK1, MYBBP1A, UCKL1, SCX, GPR137, MGRN1, DVL2, IFRD2, SLC19A1, MTA1, SLC52A2, CTDSP1,
HEXD, ZDHHC8, NSMF, ZNF628, ZNF672, SLC75A1, SBNO2, FBRSL1, CAPN10, RHBDD3, INPP5E, SQSTM1, USP19, TMEM201, TMEM132A, TMEM250, RHOT2, PKD1, SLC66A1, PDF, ZNF512B, CIC, ABHD17A, SLC16A8, GTPBP3,
AXIN1, GLI4, BAG6, SBF1, DOT1L, TRMT2A, EGLN2, PTBP1, MXD4, SH2B1, SSBP4, RP11-1212A22.1, GIGYF1, FBRS, SLC38A10, TNRC18, RNH1, SLC6A9, HGS, RNPEPL1, SLC16A11, ZNF787, MGAT4B, HDAC7, INPPL1,
MED25, ZFTRAF1, MIIP, ATP13A1, SLC1A5, H1-10, GHDC, SNAPC4, DOHH, SETD1B, PHRF1, ZGPAT, PTPN23, STK11IP, CCDC188, WDR6, DENND4B, RPUSD1, ADAT3, IKBKG, PATZ1, THOP1, TSC2, RBM10, SPSB3,
CRTC1, TEPSIN, FPGS, DYNC2I2, DGKZ, FSCN2, CACTIN, IRF2BP1, DDX39A, SLC25A10, CYBA, POLR2A, TEDC2, TSPO, IP6K1, SLC4A2, TMEM161A, MLST8, ABHD16B, ATAD3A, COQ8B, GRIN1, DHX34, NPEPL1, MAPK7,
HES4, C1orf159, FAAP100, PARP10, GMEB2, WDR81, CREBBP, SGSM3, TRMT1, PNKP, SLC16A3, FASTK, YDJC, SETD1A, ZNF653, PTGES2, SELENOO, CPSF1, AGAP3, ADGRE5, TRABD, CFAP119, FBXL6, NADK, RNF40,
WDR90, TAOK2, SIX5, GNB1L, LRP5, WDR18, RP11-958N24.1, SF3A2, RASSF7, SIN3B, PELP1, R3HDM4, PRR14, SCAF1, HDAC5, NECAB3, TRMT61A, TTLL12, GPAA1, CYP2W1, UPF1, PTOV1, MCM5, ZNF837, RP11-5A19.5,
FLYWCH1, SIRT7, TLE3, DMPK, ASPSCR1, TAF1C, SCNN1D, MAP1S, TRAF4, ATAD3B, FRMD8, RCE1, MAFK, PIGQ, GUK1, SPHK2, MAU2, TPGS1, ARMC6, MAPK8IP3, TP53I13, PGAP6, MRM1, SNRNP70, COMTD1,
CDC42EP1, P3H4, TSSK5P, NR2F6, GZMM, ZNF213, BIN1, IGHMBP2, PNPLA2, GMPPB, ARHGAP39, TCF3, GPC1, ENTPD8, TIMM44, IDUA, CHTF18, ZNF282, GTPBP6, TCIRG1, TAF6L, FAM53A, DNM2, SCAP, ABHD8,
ARRDC2, CASKIN2, SAPCD2, NT5C, TRIP6, E4F1, STRN4, LRRC61, CHLSN, USP20, NTN3, MAP2K7, C17orf100, ABCC1, NPRL3, AJM1, PIP5K1C, MIGA2, C1QTNF12, LRRC45, FBXO46, FBXW9, ABTB2, EEF1D, SLC2A8
